Mycobacterium ulcerans Agy99: curated Gene Ontology annotations
Source: UniProt-GOA
Evidence codes: IDA direct assay; ISS sequence or structural similarity

cell surface (cellular component, GO:0009986)
- groEL2 (Chaperonin GroEL 2): located in, ISS

carbohydrate phosphorylation (biological process, GO:0046835)
- mak (Maltokinase): involved in, ISS

mycofactocin biosynthetic process (biological process, GO:0140604)
- mftD (Pre-mycofactocin synthase): involved in, IDA PMID:31381312

trehalose biosynthetic process (biological process, GO:0005992)
- mak: involved in, ISS

alpha,alpha-trehalose-phosphate synthase (GDP-forming) activity (molecular function, GO:0047260)
- otsA (Trehalose-6-phosphate synthase): enables, ISS

alpha,alpha-trehalose-phosphate synthase (UDP-forming) activity (molecular function, GO:0003825)
- otsA: enables, ISS

protein homodimerization activity (molecular function, GO:0042803)
- pheA (Prephenate dehydratase): enables, ISS
